OXYMETAZOLINE
Homo sapiens, Probes & Drugs

Targets (36):
- HTR2C (5-hydroxytryptamine receptor 2C): agonist, partial agonist; biochemical pActivity 6.55; cellular pActivity 6.38
- CHRM2 (cholinergic receptor muscarinic 2): cellular pActivity 4.64
- PTGS2 (prostaglandin-endoperoxide synthase 2): biochemical pActivity 5.06
- SLC22A1 (solute carrier family 22 member 1): biochemical pActivity 7.6
- HTR2A (5-hydroxytryptamine receptor 2A): biochemical pActivity 6.59; cellular pActivity 6.43
- KMT2A (lysine methyltransferase 2A): biochemical pActivity 4.4
- HTR6 (5-hydroxytryptamine receptor 6): cellular pActivity 5.94
- HTR7 (5-hydroxytryptamine receptor 7): biochemical pActivity 7.64
- BLM (BLM RecQ like helicase): biochemical pActivity 8.46
- ADRA1A (adrenoceptor alpha 1A): agonist, partial agonist; biochemical pActivity 8.2; cellular pActivity 8.72
- HTR2B (5-hydroxytryptamine receptor 2B): biochemical pActivity 6.83; cellular pActivity 5.71
- NPSR1 (neuropeptide S receptor 1): biochemical pActivity 5.4
- NISCH (nischarin): biochemical pActivity 8.21
- ADRA2A (adrenoceptor alpha 2A): biochemical pActivity 7.56; cellular pActivity 7.85
- CYP2D6 (cytochrome P450 family 2 subfamily D member 6 (gene/pseudogene)): biochemical pActivity 5.4; cellular pActivity 6.7
- MEN1 (menin 1): biochemical pActivity 4.4
- LEF: biochemical pActivity 4.9
- DRD3 (dopamine receptor D3): biochemical pActivity 4.7
- ADRA2C (adrenoceptor alpha 2C): biochemical pActivity 7.56; cellular pActivity 7.85
- ADRA1D (adrenoceptor alpha 1D): agonist, partial agonist; biochemical pActivity 5.6; cellular pActivity 5.7
- HTR1E (5-hydroxytryptamine receptor 1E): biochemical pActivity 6.38
- IMPA1 (inositol monophosphatase 1): biochemical pActivity 5.3
- PMP22 (peripheral myelin protein 22): biochemical pActivity 4.12
- CHRM5 (cholinergic receptor muscarinic 5): cellular pActivity 5.95
- ADRA1B (adrenoceptor alpha 1B): agonist; biochemical pActivity 6.5
- ADRA2B (adrenoceptor alpha 2B): agonist; biochemical pActivity 6.2; cellular pActivity 5.89
- CYP3A4 (cytochrome P450 family 3 subfamily A member 4): biochemical pActivity 4.8
- CHRM4 (cholinergic receptor muscarinic 4): cellular pActivity 5.92
- LMNA (lamin A/C): biochemical pActivity 5.8
- CHRM1 (cholinergic receptor muscarinic 1): biochemical pActivity 4.62
- HTR1B (5-hydroxytryptamine receptor 1B): agonist; biochemical pActivity 9.5
- HTR1A (5-hydroxytryptamine receptor 1A): agonist; biochemical pActivity 7.16; cellular pActivity 8.03
- DRD2 (dopamine receptor D2): biochemical pActivity 5.9
- TSHR (thyroid stimulating hormone receptor): biochemical pActivity 4.45
- CYP1A2 (cytochrome P450 family 1 subfamily A member 2): biochemical pActivity 4.4
- HTR1D (5-hydroxytryptamine receptor 1D): agonist, partial agonist; biochemical pActivity 9.4
